Organism: Homo sapiens
Source: Harmonizome dataset Reactome Pathways 2014
Set type: pathway

Genes (87):
PANK4, PANK2, MOCS2, NAPRT, ENPP1, AMN, PC, MMAA, NFS1, SLC25A32, PRSS1, TCN2, COASY, SHMT1, MMUT, MTR, PCCA, GSTO1, ACACB, NAMPT, CUBN, SLC2A1, MMAB, SLC19A2, NMNAT2,
SLC46A1, PDZD11, PDXK, MOCS1, MOCOS, RFK, SLC19A3, GPHN, SLC19A1, SLC23A2, SLC5A6, ABCD4, ACACA, PNPO, LMBRD1, CD320, CTRB2, MTHFD1, NMNAT1, ACP5, AASDHPPT, QPRT, MCCC1, CBLIF, PTGS2,
DHFR2, MMACHC, MOCS3, AOX1, PPCS, CTRB1, MTRR, SLC23A1, SLC2A3, NADSYN1, MCCC2, DHFR, FPGS, PRSS3, TPK1, CYB5A, PCCB, NMNAT3, PTGIS, FLAD1, SLC52A3, NADK, GSTO2, MTHFR, MMADHC,
CYP8B1, BTD, PANK1, ABCC1, CYB5R3, SLC25A16, HLCS, PPCDC, TCN1, FASN, THTPA, PANK3

Gene set: Defects in vitamin and cofactor metabolism
Link: http://www.reactome.org/PathwayBrowser/#/R-HSA-3296482
